microRNA set: GO0006260 dna replication
Species: Mus musculus
Database: miEAA, miRWalk GO mature

microRNAs (22):
- mmu-miR-19b-3p
- mmu-miR-7b-5p
- mmu-miR-24-3p
- mmu-miR-133a-3p
- mmu-miR-1a-3p
- mmu-miR-136-5p
- mmu-miR-15a-5p
- mmu-miR-30e-5p
- mmu-miR-181a-5p
- mmu-miR-26a-5p
- mmu-miR-146a-5p
- mmu-miR-223-3p
- mmu-miR-301b-3p
- mmu-miR-324-3p
- mmu-miR-206-3p
- mmu-miR-17-5p
- mmu-let-7b-5p
- mmu-miR-124-3p
- mmu-miR-149-5p
- mmu-miR-34b-5p
- mmu-miR-340-5p
- mmu-miR-362-5p
